Organism: Mus musculus
Source: MSigDB 2026.2.Mm, GO biological process

Members (5):
Ddx3x, Dnajc3, Eif4g1, Nck1, Nck2

Set: GOBP_POSITIVE_REGULATION_OF_TRANSLATION_IN_RESPONSE_TO_ENDOPLASMIC_RETICULUM_STRESS
positive regulation of translation in response to endoplasmic reticulum stress
Exact source: GO:0036493
